Structure: transmedullary Y neuron ChaTmYnew1
Species: Drosophila melanogaster
Database: Alliance of Genome Resources curated wild-type expression
Description: Transmedullary Y neuron that terminates in lobula layers 2, 3 and 4 and layer 1 of lobula plate. It displays arborizations in medulla layers M4 to M9. It is a cholinergic neuron (Varija Raghu et al., 2011).
Identifier: FBbt:00110081
Synonyms: ChaTmYnew1
Parent terms: is a transmedullary Y neuron; is a adult cholinergic neuron

Genes expressed here (1):
- ChAT (Choline acetyltransferase): (adult stage, in situ reporter) PMID:21120933
